Organism: Homo sapiens
Source: ChEA3 tissue library, colon
Content: genes co-expressed with the factor in samples of this tissue

Co-expressed genes (300):
CLASRP, INO80E, SNRNP70, CXXC1, PRR14, OTUD5, IL11RA, NISCH, STRADA, TAFAZZIN, TAF1C, DCAF15, EML3, GGA3, TYK2, CRTC2, CLK2, HDAC10, RHOT2, WBP2, LMF2, LENG8, DENND4B, FAM193B, ZMIZ2,
PTOV1, ATP13A1, APBB3, LDB1, LZTR1, TJAP1, TLE5, PCED1A, FHOD1, VAMP2, MBD6, CNOT3, TMEM259, GABBR1, CAMTA2, PHF1, FBRSL1, MIB2, PPIL2, RXRB, CSNK1D, SH2B1, PANK4, RUSF1, RANBP10,
PRKD2, FBRS, YJU2B, INTS11, DMAP1, VPS28, CBFA2T3, EGLN2, ZNF276, SIN3B, PLA2G4B, MAU2, SEC31B, RNF44, HEXD, ATG4B, CHKB, STIMATE-MUSTN1, SF1, ARRDC2, FZR1, RGL2, SLC25A28, PLA2G6, CIRBP,
PPP1R12C, ZNF692, TBC1D17, CDK5RAP3, VPS9D1, LRCH4, TOP3B, ARHGEF1, MXD4, DNAJC4, TEPSIN, RNF167, PNKP, TUBGCP6, RNF31, CORO7, ARHGAP4, FASTK, MBD1, TFEB, KMT2B, EVL, SHARPIN, NDOR1, SCNN1D,
CRTC1, WASH6P, CTDSP1, SELENOO, USP21, SGSM2, SIPA1, PPP6R2, WASH2P, REXO1, BAG6, PNPLA6, CIZ1, MAN2C1, TMC6, ING4, ACIN1, ATXN2L, MAP3K11, ATF6B, ADAMTS10, DPH7, RFX1, FAM229A, KAT2A,
ANAPC2, ZNF384, RP11-231C14.4, TRAPPC1, IRF3, CCDC97, ZNF513, GGA1, TNK2, TSC2, PCIF1, MICAL1, XAB2, TTLL3, DEF6, FHIP2B, ATP6V0C, CPSF7, DGKZ, CCNL2, MAPK8IP3, SAXO4, PRR12, SHKBP1, VPS39,
CALCOCO1, AKAP17A, PILRB, UBXN6, PBX2, MED15, AGER, USP20, GSDMD, RPS16, FLYWCH1, STK25, MRTFA, WDR45, CSK, NBEAL2, TBKBP1, ZNF444, ARRDC1, FLOT1, CIC, ABHD17A, POLL, SYMPK, HIP1R,
USF2, HPS1, STK11IP, RNPEPL1, TSC22D4, RASAL3, RIN3, DEF8, CASC3, AP2A2, CCDC88B, STX4, CSNK1G2, TCF25, KRI1, GIGYF1, SHFL, CPSF1, CLCN7, NPIPB3, SSBP4, BTBD2, AHSA2P, CARMIL2, GRAMD1A,
CTDNEP1, HDAC7, MMP17, HMG20B, HSH2D, PIP4P1, ZNF865, TMEM86B, FLOT2, TMEM94, KAT8, WDTC1, AP1G2, AC093838.4, PIH1D1, SLC27A3, UNC93B1, CDIPT, SLC44A2, ARFGAP1, VPS16, STX10, UCKL1, POLDIP3, DYRK1B,
ARAP1, ANKRD13D, MZF1, STARD3, ZNF362, TMC8, PACS1, TCEA2, GAA, FES, MYO9B, RELA, ARHGAP33, INPPL1, RP4-583P15.15, TNFRSF14, PAN2, NFKB2, TMEM198B, STAT5A, PTPN18, NAA80, INTS9, PHF12, PNPLA2,
CDK10, MAP2K7, CHKB-CPT1B, KLHDC3, TRIR, TTC31, LTBP3, TBC1D10B, ARHGDIA, SLC38A10, MSL3, AMDHD2, ROGDI, BICRA, NFYC, PBXIP1, YPEL3, ULK3, GUK1, PGLS, NSUN5P1, DBNL, RPL28, KAT5, NR1H2,
LDLRAP1, RFXANK, CCM2, CPT1B, STAT6, UBA7, MLLT1, RING1, PPM1M, PARP10, TSPOAP1, DAZAP1, ARHGAP45, ACAP1, MEN1, DCTN2, ARHGAP1, ABCA7, FLII, MAN2B1, TWF2, MLLT6, NCOA5, CROCC, DVL3

Transcription factor: ZNF76 (zinc finger protein 76)
